Organism: Gallus gallus
Source: Gene Ontology annotations
Aspect: molecular function
Evidence codes: IBA biological aspect of ancestor; IEA electronic annotation

Genes annotated directly (1):
- IDUA (iduronidase, alpha-L-): enables, IBA; IEA

GO term: L-iduronidase activity
Catalysis of the hydrolysis of alpha-L-iduronosidic linkages in dermatan sulfate. Can also hydrolyze alpha-L-iduronosidic linkages in heparan sulfate.
Identifier: GO:0003940
Parent terms: is a hydrolase activity, hydrolyzing O-glycosyl compounds
